Organism: Mus musculus
Source: TFLink, small- and large-scale evidence

Targets (9):
Cdkn1a Gja1 Gja3 Cdkn2a Mycn Grem1 Nppa Tyrp1 Cdkn1b

Transcription factor: Tbx2 (T-box 2)
